Set: A-431
Species: Homo sapiens
Database: Enrichr library DepMap WG CRISPR Screens Broad CellLines 2019
Set type: genes whose CRISPR knockout reduces the fitness of a cancer cell line
Resource: https://depmap.org/

Genes (331):
ABT1, ACTG1, ACTR3, ADAM11, ADAMTSL5, ADAT3, ADGRF5, ADNP, ALG5, ALG6, ALG8, AMBRA1, AMY2A, ANKRD11, ARF1, ARHGEF7, ARID3A, ARPC2, ASF1B, ASNS, ATP6V0E1, B4GALT3, BCL2L2, BIRC6, BOD1L1,
BRAT1, BRD2, BRD8, C19orf25, C8orf33, CAB39, CAND1, CASC3, CCDC144A, CCDC51, CD2BP2, CDK4, CDK5RAP2, CENPP, CEP55, CEPT1, CERS2, CHAMP1, CHRND, CHTOP, CIT, CKAP2L, CLK2, CLPP, CLPX,
CNTNAP1, COA5, COA6, COG6, COL17A1, COMMD8, COX10, COX19, CRAMP1, CTBP2, CTU1, CUL7, CYP4F11, DCPS, DDN, DDX39B, DERL2, DHX30, DNAJA1, DNAJB11, DNAJB6, DNAJC19, DNM1, DNMT1, DOLPP1,
DPH1, DPH2, DPH5, DPM1, DPM3, DROSHA, DYNC1LI2, DYRK1A, EED, EEF1E1, EFR3A, EIF2AK4, EIPR1, ELOF1, ELOVL1, EPC1, EPC2, ERBB2, ERBB3, ESPN, ESRRA, EXT1, EXT2, FDX2, FERMT1,
FIS1, FLII, FOSL1, FOXD2, FRG1, GAB1, GADD45GIP1, GANAB, GATA3, GFPT1, GOLGA6L10, GOLGA6L6, GOLGA8N, GPAT2, GPR179, GRK2, GTF2F1, H2AC14, H2AC18, H2BC15, H2BC18, H2BC21, H2BC3, HAPLN2, HCRTR1,
HES1, HES3, HES7, HJV, HNRNPA2B1, HSD11B1L, HSP90AB1, IBA57, INO80B, INS, INTS12, IRS2, ITPKA, JUNB, KCNK4, KIF20A, KIF20B, KLF5, KLF7, KLHL12, KLK9, KMT2D, KNTC1, KPNA6, KRTCAP2,
LAMTOR1, LCMT1, LIN37, LIN52, LIN54, LRRC1, LSM10, LTB4R2, LTBP3, LUC7L2, MAD2L1BP, MARCHF5, MBTD1, MCRS1, MED25, MED31, MGAT1, MRPL22, MRPL23, MRPL48, MRPL51, MSL1, MTERF4, MTRNR2L1, MYO15A,
MZF1, NARS2, NBPF15, NCOA4, NDUFA10, NDUFB7, NDUFS1, NME5, NPM3, NXT1, OGFOD1, OGFR, OPA1, OR1E2, OR3A3, OR4N2, OST4, PABIR1, PAN2, PCNX3, PDCD6IP, PDCL, PDE12, PDZK1IP1, PEF1,
PEX39, PFDN4, PIGH, PIGV, PIK3CA, PIK3R2, PITRM1, PKN2, PLGLB2, PMM2, PNISR, POLG, PPME1, PRKCSH, PRODH2, PSMD9, PTAR1, PTCD1, PTP4A2, RAB10, RAB35, RAC3, RAD1, RAPGEFL1, RBM18,
RBM33, RBM4, RBM5, RELA, RER1, REXO2, RFFL, RGPD2, RHEB, RHOA, RHPN1, RMND5A, RNF123, RNF126, RNF181, RPUSD3, RPUSD4, RRAGA, RRAGC, RSAD1, SAMD4B, SCYL1, SEMA3F, SET, SGPP1,
SLC25A28, SLC25A46, SLC35B2, SLC39A10, SLC4A5, SLC4A7, SLF1, SNAI2, SNX32, SP2, SPAG5, SPTSSA, SSB, SSR2, STAMBP, STN1, STRA13, STT3A, STT3B, STX4, STXBP3, SUCO, SYNCRIP, SYT15, SZT2,
TBC1D29P, TBL1XR1, TEAD1, TEAD3, TGFBR1, TIPRL, TMEM165, TMEM240, TMEM82, TNFRSF8, TNPO1, TP63, TPH2, TRIM28, TRIM49C, TRMT10C, TRNP1, TSC22D2, TTBK1, TTLL5, TVP23C, TXNDC9, TYMS, UAP1, UBA6,
UBE2C, UBE2O, UBR2, UGP2, UPF3A, USE1, USP17L5, USP19, VCPIP1, VOPP1, VPS52, VPS54, VPS72, WASHC5, WBP1L, WBP4, WDR54, WDR83, WDR83OS, WWTR1, XXYLT1, XYLT2, YJEFN3, ZBTB39, ZC3H10,
ZC3H13, ZFP36L1, ZFP36L2, ZNF629, ZPBP2, ZRANB1
